Therapeutic Target Database, clinical trial target

Drugs by highest clinical status
Phase 1: PRX003 (inhibitor)
Discontinued in Phase 1: ABX-MA1
Terminated: ABS-205 (modulator); CY-1748 (modulator); ICM-3; GM-7050 (modulator); Rovelizumab; NPC-17923 (modulator)


Target: Cell adhesion molecule (CADM)
